Organism: Homo sapiens
Source: Harmonizome dataset HMDB Metabolites of Enzymes
Set type: metabolite
Association: protein-metabolite associations by manual literature curation
Measurement: association by literature curation

Genes (34):
- APOA1 (apolipoprotein A1)
- APOA4 (apolipoprotein A4)
- APOA5 (apolipoprotein A5)
- APOB (apolipoprotein B)
- APOC3 (apolipoprotein C3)
- APOE (apolipoprotein E)
- CD36 (CD36 molecule (CD36 blood group))
- CEL (carboxyl ester lipase)
- CES1 (carboxylesterase 1)
- CETP (cholesteryl ester transfer protein)
- CPT1A (carnitine palmitoyltransferase 1A)
- CPT1B (carnitine palmitoyltransferase 1B)
- CPT2 (carnitine palmitoyltransferase 2)
- DGAT1 (diacylglycerol O-acyltransferase 1)
- DGAT2 (diacylglycerol O-acyltransferase 2)
- LIPA (lipase A, lysosomal acid type)
- LIPC (lipase C, hepatic type)
- LIPE (lipase E, hormone sensitive type)
- LIPF (lipase F, gastric type)
- LIPG (lipase G, endothelial type)
- LPL (lipoprotein lipase)
- MGLL (monoglyceride lipase)
- MOGAT1 (monoacylglycerol O-acyltransferase 1)
- MOGAT2 (monoacylglycerol O-acyltransferase 2)
- MOGAT3 (monoacylglycerol O-acyltransferase 3)
- MTTP (microsomal triglyceride transfer protein)
- P4HB (prolyl 4-hydroxylase subunit beta)
- PLB1 (phospholipase B1)
- PNLIP (pancreatic lipase)
- PNLIPRP1 (pancreatic lipase related protein 1)
- PNLIPRP2 (pancreatic lipase related protein 2 (gene/pseudogene))
- PNPLA3 (patatin like domain 3, 1-acylglycerol-3-phosphate O-acyltransferase)
- PNPLA4 (patatin like domain 4, phospholipase and triacylglycerol lipase)
- SLC27A1 (solute carrier family 27 member 1)

Gene set: TG(18:1(11Z)/22:5(4Z,7Z,10Z,13Z,16Z)/22:5(7Z,10Z,13Z,16Z,19Z))
Link: http://www.hmdb.ca/metabolites/HMDB49552
